p24a
Homo sapiens, Harmonizome dataset GeneRIF Biological Term Annotations

Set type: biological term
Association: gene-biological term associations from literature-supported statements describing functions of genes
Measurement: association by literature curation

Genes (7):
- ARF1 (ARF GTPase 1)
- CASR (calcium sensing receptor)
- F2RL1 (F2R like trypsin receptor 1)
- OPRM1 (opioid receptor mu 1)
- P2RY4 (pyrimidinergic receptor P2Y4)
- TMED10 (transmembrane p24 trafficking protein 10)
- TMED2 (transmembrane p24 trafficking protein 2)
